gene silencing by miRNA (GO:0035195)
Caenorhabditis elegans, WormEnrichr library GO Biological Process GeneRIF

Set type: genes linked to the term through PubMed papers that mention both

Genes (48):
- adbp-1 (Adr-2-binding protein 1)
- adr-1 (A-to-I RNA editing regulator adr-1)
- adr-2 (Double-stranded RNA-specific adenosine deaminase adr-2)
- ain-1 (ALG-1 INteracting protein)
- ain-2 (ALG-1)
- alg-1 (Protein argonaute-1)
- alg-2 (Protein argonaute-1)
- apl-1 (Amyloid-beta-like protein)
- atf-6 (Transcription factor atf-6 homolog)
- ced-3 (Cell death protein 3 subunit p17)
- cgh-1 (ATP-dependent RNA helicase cgh-1)
- dcap-1 (mRNA-decapping enzyme 1)
- dcap-2 (m7GpppN-mRNA hydrolase dcap-2)
- dcr-1 (Death-promoting deoxyribonuclease)
- dcs-1 (5'-(N(7)-methyl 5'-triphosphoguanosine)-;m7GpppX diphosphatase)
- ddx-23 (putative ATP-dependent RNA helicase DDX23)
- drh-3 (Helicase ATP-binding domain-containing protein)
- drsh-1 (Ribonuclease 3)
- eif-6 (Eukaryotic translation initiation factor 6)
- gld-1 (Female germline-specific tumor suppressor gld-1)
- glh-1 (ATP-dependent RNA helicase glh-1)
- hbl-1 (C2H2-type domain-containing protein;Hunchback-like protein)
- kin-10 (Casein kinase II subunit beta)
- kin-20 (Casein kinase I isoform delta)
- kin-3 (Casein kinase II subunit alpha)
- let-7 (ncRNA)
- lin-12 (lin-12/Notch intracellular domain)
- lin-14 (Protein lin-14)
- lin-35 (Retinoblastoma-like protein homolog lin-35)
- lin-4 (ncRNA)
- lin-41 (Protein lin-41)
- lit-1 (Serine/threonine kinase NLK)
- mir-124 (ncRNA)
- mir-35 (ncRNA)
- mir-41 (ncRNA)
- mir-58.1 (pre-microRNA mir-58.1)
- pab-1 (Polyadenylate-binding protein)
- pab-2 (Polyadenylate-binding protein)
- pabp-2 (RRM domain-containing protein)
- pash-1 (DRBM domain-containing protein)
- prg-1 (Piwi-like protein 1)
- rack-1 (Small ribosomal subunit protein RACK1)
- rde-1 (Piwi domain-containing protein)
- rde-4 (DRBM domain-containing protein)
- teg-1 (GYF domain-containing protein)
- tim-1 (Protein timeless homolog)
- vps-52 (Vacuolar protein sorting-associated protein 52 homolog)
- xrn-2 (5'-3' exoribonuclease 2 homolog)
